Organism: Homo sapiens
Source: miEAA, NPInter mature

microRNAs (6):
- hsa-miR-21-3p
- hsa-miR-4465
- hsa-miR-590-3p
- hsa-miR-26b-3p
- hsa-miR-26a-2-3p
- hsa-miR-1297

microRNA set: KLHL42
